Organism: Caenorhabditis elegans
Source: WormEnrichr library Coexpression Predicted GO Cellular Component 2018
Set type: genes predicted for the term from their co-expression with genes already linked to it

Genes (76):
dhc-1, zfp-1, let-526, atl-1, sec-16A.1, unc-69, ubr-4, xbx-1, magi-1, sel-2, bath-43, set-16, cfap-20, supr-1, trr-1, Y54E10A.11, rme-8, pad-1, rrf-3, unc-26, plx-1, ast-1, ssl-1, psd-1, ced-1,
nsf-1, mnk-1, egl-1, vab-1, B0198.3, daf-2, shw-1, sax-7, znfx-1, acl-11, psme-4, klc-2, unc-63, phkb-1, plx-2, pmr-1, bbs-4, tftc-1, sorf-2, mod-5, gcn-2, daf-19, let-363, syd-9, eel-1,
unc-3, mapk-15, rpm-1, F54B3.1, ten-1, snx-27, gcn-1, depd-5, dpy-19, unc-73, lat-1, apc-17, let-711, unc-40, jnk-1, zer-1, rpoa-1, che-3, R06F6.8, trpp-8, fzr-1, his-66, smg-1, mbk-2, ceh-44,
unc-16

Set: trans-Golgi network (GO:0005802)
